histone arginine deiminase activity
Rattus norvegicus, Gene Ontology annotations

Catalysis of the reaction: H2O + histone 3 L-arginyl = histone 3 L-citrullyl + NH4+, resulting in histone citrullination.

Identifier: GO:0140794
Synonyms: histone-arginine deiminase activity
Parent terms: is a protein-arginine deiminase activity; is a histone modifying activity
Child terms with annotated genes: histone H3 arginine deiminase activity (2)
Aspect: molecular function
Evidence codes: IBA biological aspect of ancestor; ISO sequence orthology; ISS sequence or structural similarity

Genes annotated directly (2):
- Padi2 (peptidyl arginine deiminase 2): enables, IBA
- Padi4 (peptidyl arginine deiminase 4): enables, ISS; IBA; ISO
